# ribosome biogenesis

Organism: Canis lupus familiaris
Source: Gene Ontology annotations
Aspect: biological process
Evidence codes: IBA biological aspect of ancestor; IEA electronic annotation

A cellular process that results in the biosynthesis of constituent macromolecules, assembly, and arrangement of constituent parts of ribosome subunits; includes transport to the sites of protein synthesis.

Genes annotated directly (3):
- LOC119868778 (cullin-4B-like): involved in, IBA
- A0A8I3PKY7: involved in, IBA
- LOC119868768 (cullin-4B-like): involved in, IBA

Genes annotated directly: involved in, IEA; IBA (4):
- NAF1 (nuclear assembly factor 1 ribonucleoprotein)
- A0A8I3M9U3
- A0A8I3PDY4
- RBIS (ribosomal biogenesis factor)

Genes annotated directly: involved in, IEA (34):
NOC4L, A0A8I3MWI6, RPL7A, PES1, MTG2, LOC610048, RCL1, XPO1, WDR75, DDX47, RRS1, BOP1, GTPBP10, CUL4B, A0A8I3QX28, NOP10, URB2, LOC119864225, DHX37, BMS1, LOC609886, A0A8I3PHX4, WDR12, GLUL, RPLP0,
IMP3, SBDS, LOC119877638, GTPBP4, NPM1, LOC475405, RPS28, A0A8I3MH57, A0A8I3NQX9

Genes annotated directly: involved in, IBA; IEA (4):
CUL4A DDX31 GRWD1 NVL

Further genes annotated to more specific terms (266):
RPS15, EIF5, A0A8I3Q4U6, RPUSD4, SDAD1, METTL5, A0A8I3PIG4, RPS4X, AIRIM, DKC1, RPS16, LOC119866623, SRFBP1, A0A8I3NSI9, NOP53, EXOSC9, ZNF622, UTP11, UTP20, A0A8I3S6U7, GTF3A, LOC100856611, A0A8I3N3Q2, RPF1, A0A8I3P308,
UTP6, LOC106559170, RPUSD3, LSM6, A0A8I3PC64, LOC119867648, MPV17L2, DCAF13, ZNF574, METTL25B, PELP1, RPS19, NSUN3, DNTTIP2, A0A8I3PA60, A0A8I3MSL0, FTSJ3, LOC119876347, MRTO4, RBM34, RIOK1, PWP1, C1QBP, TRMT112, WDR18,
TBL3, AATF, NIP7, RPP40, UTP15, RAN, LOC478072, URB1, UTP14A, RPS21, REXO6, BUD23, NOA1, FCF1, POP1, WDR3, EXOSC7, NOP58, A0A8I3PP26, RBFA, RPF2, MDN1, EBNA1BP2, NOC2L, LSG1,
NGDN, A0A8I3PI52, PIN4, NUP88, NSUN2, LOC100683946, A0A8I3PA33, YBEY, NSUN6, EXOSC1, DHX29, LOC119869157, SURF6, ESF1, PRKDC, RPS9, A0A8I3P7N2, ERI1, A0A8I3PA66, METTL17, PPAN, A0A8I3PX95, PNO1, DDX52, UTP25,
NHP2, MTREX, A0A8I3N0M8, RPS7, FBL, NUP160, FASTKD2, HEATR3, MTERF3, LOC100856299, NOM1, DDX10, WDR43, PWP2, LOC102151399, RSL24D1, DDX55, A0A8I3NGL6, UTP18, RRP1B, MRM1, LOC111095093, EXOSC2, ZCCHC4, NMD3,
REXO4, A0A8I3PQH9, KRI1, CINP, EXOSC8, MCAT, MALSU1, GEMIN4, NOL6, RPL7L1, A0A8I3PQX4, A0A8I3MS79, A0A8I3NUP4, SDE2, NOP9, NOB1, METTL16, A0A8I3Q6C9, AK6, MAK16, DIMT1, UTP23, RPL27, ERI2, TFB1M,
RIOK2, TSR3, MTG1, DIS3, LOC606831, EIF5B, RPS13, DHX30, LOC608750, XRCC5, EIF1AX, RNase_MRP, RPS11, NAT10, A0A8I3N4X8, RPUSD1, LOC100855683, WDR36, PDCD11, GTPBP6, A0A8I3Q8U4, NGRN, A0A8I3MSN1, LOC100856351, NOL9,
NSUN5, MPHOSPH6, A0A8I3MWH0, A0A8I3MK34, LOC119867725, A0A8I3S4W9, WDR46, A0A8I3MQA9, ALG9, POP7, A0A8I3NR01, A0A8I3Q0X3, EMG1, DDX49, TFB2M, MPV17L, TMA16, WDR55, LTV1, NOL11, RPSA, ZNHIT6, A0A8I3PMH9, A0A8I3N7K4, A0A8I3NKT5,
DROSHA, MYEF2, A0A8I3NXS2, RPS17, SART1, RRP9, RPS14, RPUSD2, MRM3, DDX27, NLE1, RIOK3, A0A8I3P6U7, RPS12, BRIX1, POP4, NOP2, LOC100685290, EIF6, UTP4, A0A8I3PXJ2, PIH1D2, LAS1L, A0A8I3Q8V1, RPL14,
MRM2, RPL35, WDR74, METTL15, NOP14, RRP7, RPL7, A0A8I3PLT9, NOP16, PIH1D1, A0A8I3S3E7, BYSL, RPS27, ABT1, RPS25, REXO1, EXOSC10, DDX28, EXOSC3, IMP4, RRP1, DDX18, NOL10, EIF2A, RRP8,
A0A8I3P934, C1D, TRAF7, FBLL1, A0A8I3QM43, FSAF1, MPHOSPH10, HEATR1, RRP15, UTP3, SLX9, EFL1, NOP56, AFG2B, ERAL1, EXOSC4

Identifier: GO:0042254
Synonyms: ribosome biogenesis and assembly
Parent terms: is a ribonucleoprotein complex biogenesis
Child terms with annotated genes: ribosomal subunit export from nucleus (18); rRNA processing (201); ribosome assembly (70); ribosomal large subunit biogenesis (93); ribosomal small subunit biogenesis (107)
